# Scrn1

Organism: Mus musculus
Source: miEAA, miRTarBase mature

microRNAs (5):
mmu-miR-26a-5p, mmu-miR-297a-5p, mmu-miR-425-5p, mmu-miR-7b-5p, mmu-miR-9-5p
